# regulation of mitotic cell cycle (GO:0007346)

Organism: Caenorhabditis elegans
Source: WormEnrichr library GO Biological Process GeneRIF
Set type: genes linked to the term through PubMed papers that mention both

Genes (63):
- air-1 (Aurora kinase)
- air-2 (Aurora/IPL1-related protein kinase 2)
- ani-1 (Anillin-like protein 1)
- bub-1 (Mitotic checkpoint serine/threonine-protein kinase bub-1)
- capg-1 (Condensin complex subunit capg-1)
- cdc-25.1 (M-phase inducer phosphatase cdc-25.1)
- cdc-48.1 (Transitional endoplasmic reticulum ATPase homolog 1)
- cdk-1 (Cyclin-dependent kinase 1)
- cdk-2 (Cyclin-dependent kinase 2;cyclin-dependent kinase)
- cdt-1 (CDT1 Geminin-binding domain-containing protein)
- clk-2 (Telomere length regulation protein clk-2)
- cul-2 (Cullin-2)
- cyb-3 (G2/mitotic-specific cyclin-B3)
- cye-1 (G1/S-specific cyclin-E)
- dlc-1 (Dynein light chain 1, cytoplasmic)
- fbf-1 (Fem-3 mRNA-binding factor 1)
- fbf-2 (Fem-3 mRNA-binding factor 2)
- fzr-1 (Fizzy-related protein homolog)
- gld-1 (Female germline-specific tumor suppressor gld-1)
- glp-1 (glp-1/Notch intracellular domain)
- ham-3 (SWI/SNF chromatin-remodeling accessory subunit 1)
- hda-1 (Histone deacetylase 1)
- let-711 (CCR4-NOT transcription complex subunit let-711)
- let-765 (Protein strawberry notch homolog)
- lin-23 (F-box domain-containing protein;F-box/WD repeat-containing protein lin-23)
- lin-35 (Retinoblastoma-like protein homolog lin-35)
- lip-1 (Dual specificity protein phosphatase lip-1)
- mbk-2 (Dual specificity tyrosine-phosphorylation-regulated kinase mbk-2)
- mes-4 (Histone-lysine N-methyltransferase mes-4)
- mett-10 (U6 small nuclear RNA (adenine-(43)-N(6))-methyltransferase)
- mir-35 (ncRNA)
- mrg-1 (Mortality factor related protein 1)
- ndc-80 (Kinetochore protein ndc-80)
- nono-1 (NOPS domain-containing protein;RRM domain-containing protein)
- npl-4.1 (Nuclear protein localization protein 4 homolog 1)
- npp-3 (Nuclear Pore complex Protein)
- nud-1 (Nuclear migration protein nudC)
- pal-1 (Homeobox protein pal-1)
- pam-1 (Puromycin-sensitive aminopeptidase)
- par-4 (Serine/threonine-protein kinase par-4)
- plk-1 (Serine/threonine-protein kinase plk-1)
- puf-5 (Pumilio domain-containing protein 5)
- puf-6 (Pumilio domain-containing protein 6)
- puf-7 (Pumilio domain-containing protein 7)
- puf-8 (PUM-HD domain-containing protein)
- sas-5 (Spindle assembly abnormal protein 5)
- scc-3 (Cohesin subunit scc-3)
- sel-10 (F-box/WD repeat-containing protein sel-10)
- sep-1 (Separin homolog sep-1)
- swsn-2.2 (SWI/SNF chromatin-remodeling accessory subunit 2)
- sys-1 (Beta-catenin homolog sys-1)
- tim-1 (Protein timeless homolog)
- tlk-1 (Protein kinase domain-containing protein;Serine/threonine-protein kinase tousled-like 1)
- top-2 (DNA topoisomerase 2 top-2)
- ubxn-2 (SEP domain-containing protein;UBX domain-containing protein;UBX domain-containing protein 2)
- ubxn-3 (UBX domain-containing protein 3)
- ufd-1 (Ubiquitin fusion degradation protein 1 homolog)
- uri-1 (Unconventional prefoldin RPB5 interactor)
- vrk-1 (Serine/threonine-protein kinase VRK1)
- wapl-1 (WAPL domain-containing protein;Wings apart-like protein homolog 1)
- zen-4 (Kinesin-like protein)
- zif-1 (Zinc finger-interacting factor 1)
- zyg-1 (putative serine/threonine-protein kinase zyg-1)
